# tyrosinemia type I

Organism: Drosophila melanogaster
Source: Alliance of Genome Resources disease annotations
Evidence codes: IEA electronic annotation

A tyrosinemia that has material basis in deficiency of the enzyme fumarylacetoacetate hydrolase resulting in an increase in fumarylacetoacetate which inhibits previous steps in tyrosine degradation leading to an accumulation of tyrosine in the body.

Associated genes (1):
- Faa (Fumarylacetoacetase): implicated via orthology, IEA based on FAH (Hsa), Fah (Mmu), Fah (Rno), fah-1 (Cel)

Identifier: DOID:0050726
Synonyms: FAH-RELATED DISORDER; hepatorenal tyrosinemia; hepatorenal tyrosinemias; hereditary tyrosinemia, type I; type I hypertyrosinemia; tyrosinemia type 1
Parent terms: is a tyrosinemia
